Organism: Homo sapiens
Source: Harmonizome dataset Sanger Dependency Map Cancer Cell Line Proteomics
Set type: cell line
Association: gene-cell line associations by differential expression of genes across cell lines
Measurement: protein expression by mass spectrometry

Higher abundance (99):
ABCB10, ABRACL, ACTR2, ACTR3, ADISSP, AFF1, AK2, ARHGAP1, ARPC1B, ARPC2, ARPC3, ARPC4, ARPC5, BAX, BIN2, BROX, CA2, CALCOCO1, CAT, CEBPD, CLEC11A, CNPY3, COASY, CORO1A, CSF3,
CSK, CSTA, CTSG, DNPH1, ECHDC1, EHBP1L1, EML6, ERCC6, FGF11, FLJ31662, GPX1, GRB2, GRN, GSDMD, GTF3C5, HPYR1, INPP5F, IRF2BP2, ITGAL, ITGB2, ITGB5, ITPR3, KCNH1, KIAA0930, KIF1C,
KLC2, LBR, LGALS9, LOC102723922, LOC105371474, LYZ, MAN2B1, MAPK14, MED21, MEF2D, MICAL1, MME, MOB2, MYLK, NAGA, NAPRT, OSTF1, OTUD7B, PAK2, PKN2, PM20D2, POLR2H, PPP6R1, PREP, PRKCD,
PRKDC, PTK2B, PTPN6, PTPRE, PWWP2A, PYCARD, PYGL, RNH1, RNPEP, RPL3, RPL35A, RPL4, RPL5, RPL6, RPL7A, SAMHD1, SERPINB8, SIRPA, SLC25A20, SUSD2, UCHL5, VAMP8, VAT1L, WDR82

Lower abundance (97):
TSEN34, CPVL, SYNPO2, TP53BP1, SLC25A12, PRTFDC1, HARS2, DPY30, CALU, HRAS, RIPK2, MCTP1, QSOX2, AKAP8L, LIN7C, KIAA0319L, ARHGAP18, MYO19, CD109, OSBPL11, XYLB, GORASP2, PTPMT1, ZNF768, STX1A,
ABCA7, RHOF, CBLB, ATXN7L3B, PNPLA8, UACA, PYCR1, NBEAL1, RCN2, CMBL, VTI1B, PHACTR4, ANAPC2, EML1, UXT, SCAMP4, MICU2, S100B, FKBP9, DTNBP1, RALA, ISCU, LINC00919, CDKL5, GCSH,
FAM184B, SLC39A14, RMDN3, DTX3L, CHLSN, ZNF326, ENTPD1, RBM4, DBN1, CCDC170, TRAF2, CDK16, SPTBN1, GEMIN2, GTPBP3, ITFG1, GFM2, TIMM23, MOB4, DNAJC11, UBA52, HAUS8, ITPRIP, CCNYL1, HSD17B10,
GOLGA4, ATAD3B, VAPB, TMEM179B, AGK, MACROD1, MPLKIP, FUOM, TMEM184C, SPTAN1, ATL2, CAB39L, AKR1C1, TJP2, HAX1, PSAP, POM121C, PPP3R1, NEDD4L, C19orf25, APOO, RDH11

Set: OCI-AML2
cell line derived from Acute Myeloid Leukemia Tumour (Cell Model Passports, SIDM00446)
Link: https://cellmodelpassports.sanger.ac.uk/passports/SIDM00446
